immune response to tumor cell (GO:0002418)
Homo sapiens, miEAA, GO Annotations indirect mature

microRNAs (141):
hsa-miR-4526, hsa-miR-4524b-3p, hsa-miR-411-5p, hsa-miR-5695, hsa-miR-450b-3p, hsa-miR-548ae-3p, hsa-miR-520b-3p, hsa-miR-544b, hsa-miR-520c-3p, hsa-miR-548am-3p, hsa-miR-4707-3p, hsa-miR-4772-3p, hsa-miR-520e-3p, hsa-miR-4755-5p, hsa-miR-302a-3p, hsa-miR-1827, hsa-miR-6840-3p, hsa-miR-6823-5p, hsa-miR-4738-3p, hsa-miR-4726-3p, hsa-miR-4465, hsa-miR-6832-3p, hsa-miR-3147, hsa-miR-603, hsa-miR-3941,
hsa-miR-7152-5p, hsa-miR-4772-5p, hsa-miR-5089-5p, hsa-miR-1297, hsa-miR-4649-3p, hsa-miR-4478, hsa-miR-6746-5p, hsa-miR-26a-5p, hsa-miR-6504-3p, hsa-miR-6728-5p, hsa-miR-6501-3p, hsa-miR-7110-3p, hsa-miR-520h, hsa-miR-665, hsa-miR-3613-3p, hsa-miR-548x-3p, hsa-miR-6847-5p, hsa-miR-31-5p, hsa-miR-6884-5p, hsa-miR-6764-5p, hsa-miR-6787-3p, hsa-miR-548p, hsa-miR-636, hsa-miR-5006-3p, hsa-miR-3929,
hsa-miR-363-3p, hsa-miR-1915-3p, hsa-miR-383-3p, hsa-miR-3622b-3p, hsa-miR-7977, hsa-miR-7162-3p, hsa-miR-6809-3p, hsa-miR-373-3p, hsa-miR-372-3p, hsa-miR-425-3p, hsa-miR-4293, hsa-miR-302c-3p, hsa-miR-6890-3p, hsa-miR-6513-5p, hsa-miR-1306-5p, hsa-miR-2392, hsa-miR-7154-5p, hsa-miR-520f-3p, hsa-miR-8062, hsa-miR-4684-5p, hsa-miR-34a-3p, hsa-miR-4257, hsa-miR-548ah-3p, hsa-miR-3617-3p, hsa-miR-4780,
hsa-miR-3938, hsa-miR-520a-3p, hsa-miR-4433a-3p, hsa-miR-3074-5p, hsa-miR-623, hsa-miR-26b-5p, hsa-miR-18a-5p, hsa-miR-6736-3p, hsa-miR-3942-3p, hsa-miR-186-3p, hsa-miR-6833-3p, hsa-miR-1468-3p, hsa-miR-362-3p, hsa-miR-3622a-3p, hsa-miR-302d-3p, hsa-miR-6817-3p, hsa-miR-4716-5p, hsa-miR-8060, hsa-miR-197-3p, hsa-miR-6849-3p, hsa-miR-6780b-3p, hsa-miR-6832-5p, hsa-miR-3660, hsa-miR-6873-3p, hsa-miR-3691-3p,
hsa-miR-940, hsa-miR-3145-5p, hsa-miR-4310, hsa-miR-6778-3p, hsa-miR-4425, hsa-miR-302e, hsa-miR-188-5p, hsa-miR-4768-3p, hsa-miR-619-5p, hsa-miR-4768-5p, hsa-miR-1278, hsa-miR-323b-3p, hsa-miR-548aq-3p, hsa-miR-7160-5p, hsa-miR-520g-3p, hsa-miR-6866-3p, hsa-miR-7107-5p, hsa-miR-7157-5p, hsa-miR-548j-3p, hsa-miR-485-5p, hsa-miR-4786-5p, hsa-miR-329-3p, hsa-miR-6771-5p, hsa-miR-8485, hsa-miR-1304-3p,
hsa-miR-6893-5p, hsa-miR-211-5p, hsa-miR-302b-3p, hsa-miR-6765-3p, hsa-miR-548aj-3p, hsa-miR-124-3p, hsa-miR-4722-5p, hsa-miR-204-5p, hsa-miR-6808-5p, hsa-miR-769-3p, hsa-miR-4524a-3p, hsa-miR-383-5p, hsa-miR-1234-3p, hsa-miR-520d-3p, hsa-miR-150-5p, hsa-miR-6513-3p
